Organism: Bos taurus
Source: Gene Ontology annotations
Aspect: biological process
Evidence codes: IEA electronic annotation

Genes annotated directly (1):
- SMAD7 (SMAD family member 7): involved in, IEA

Further genes annotated to more specific terms (91):
- ZFAND1 (zinc finger AN1-type containing 1)
- VPS16 (VPS16 core subunit of CORVET and HOPS complexes)
- ATG12 (autophagy related 12)
- KIF24 (kinesin family member 24)
- DNAJC17 (DnaJ heat shock protein family (Hsp40) member C17)
- CHMP1B (charged multivesicular body protein 1B)
- TECPR1 (tectonin beta-propeller repeat containing 1)
- GSPT2 (G1 to S phase transition 2)
- KIF18A (kinesin family member 18A)
- GABARAPL1 (GABA type A receptor associated protein like 1)
- PIF1 (PIF1 5'-to-3' DNA helicase)
- CHMP4C (charged multivesicular body protein 4C)
- KIF18B (kinesin family member 18B)
- ETF1 (eukaryotic translation termination factor 1)
- NSF (N-ethylmaleimide sensitive factor, vesicle fusing ATPase)
- TNP1 (transition protein 1)
- VPS33A (VPS33A core subunit of CORVET and HOPS complexes)
- VIL1 (villin 1)
- HSPA8 (heat shock protein family A (Hsp70) member 8)
- MAP1LC3B (microtubule associated protein 1 light chain 3 beta)
- GABARAP (GABA type A receptor-associated protein)
- WDR1 (WD repeat domain 1)
- VMP1 (vacuole membrane protein 1)
- KIF5B (kinesin family member 5B)
- SNAP29 (synaptosome associated protein 29)
- ATAD2 (ATPase family AAA domain containing 2)
- UBQLN1 (ubiquilin 1)
- ATP6V0A4 (ATPase H+ transporting V0 subunit a4)
- SSRP1 (structure specific recognition protein 1)
- NAPA (NSF attachment protein alpha)
- STMN3 (stathmin 3)
- MICAL2 (microtubule associated monooxygenase, calponin and LIM domain containing 2)
- CHMP4A (charged multivesicular body protein 4A)
- ATG14 (autophagy related 14)
- CHMP5 (charged multivesicular body protein 5)
- F1N1C2
- FAF2 (Fas associated factor family member 2)
- TRAF2 (TNF receptor associated factor 2)
- MICAL3 (microtubule associated monooxygenase, calponin and LIM domain containing 3)
- SNX14 (sorting nexin 14)
- H2BC1 (H2B clustered histone 1)
- CFL2 (cofilin 2)
- CLTA (clathrin light chain A)
- RPL23 (ribosomal protein L23)
- ATAD2B (ATPase family AAA domain containing 2B)
- STMND1 (stathmin domain containing 1)
- MTRFR (mitochondrial translation release factor in rescue)
- KIF2C (kinesin family member 2C)
- CFL1 (cofilin 1)
- CLTC (clathrin heavy chain)
- GSPT1 (G1 to S phase transition 1)
- MRRF (mitochondrial ribosome recycling factor)
- GRWD1 (glutamate rich WD repeat containing 1)
- ATP6V0A2 (ATPase H+ transporting V0 subunit a2)
- GSN (gelsolin)
- NAPB (NSF attachment protein beta)
- VCP (valosin containing protein)
- FIGNL1 (fidgetin like 1)
- TFIP11 (tuftelin interacting protein 11)
- TWF1 (twinfilin actin binding protein 1)
- PEX5 (peroxisomal biogenesis factor 5)
- CLTB (clathrin light chain B)
- VPS4B (vacuolar protein sorting 4 homolog B)
- STMN1 (stathmin 1)
- A0AAA9RYL9
- CHMP3 (charged multivesicular body protein 3)
- TRIM21 (tripartite motif containing 21)
- MYC (MYC proto-oncogene, bHLH transcription factor)
- MICAL1 (microtubule associated monooxygenase, calponin and LIM domain containing 1)
- KIF2B (kinesin family member 2B)
- MAP1LC3A (microtubule associated protein 1 light chain 3 alpha)
- GAK (cyclin G associated kinase)
- ATP6V0A1 (ATPase H+ transporting V0 subunit a1)
- KIF2A (kinesin family member 2A)
- MTRF1L (mitochondrial translation release factor 1 like)
- AFG2B (AFG2 AAA ATPase homolog B)
- VAMP8 (vesicle associated membrane protein 8)
- A0A3Q1LQQ1
- CHMP6 (charged multivesicular body protein 6)
- STX17 (syntaxin 17)
- VPS4A (vacuolar protein sorting 4 homolog A)
- KATNB1 (katanin regulatory subunit B1)
- PYM1 (PYM homolog 1, exon junction complex associated factor)
- DSTN (destrin, actin depolymerizing factor)
- MRPL58 (mitochondrial ribosomal protein L58)
- NCKAP5L (NCK associated protein 5 like)
- MTRF1 (mitochondrial translation release factor 1)
- RUBCNL (rubicon like autophagy enhancer)
- DNAJC6 (DnaJ heat shock protein family (Hsp40) member C6)
- FIRRM (FIGNL1 interacting regulator of recombination and mitosis)
- GABARAPL2 (GABA type A receptor associated protein like 2)

GO term: protein-containing complex disassembly
The disaggregation of a protein-containing macromolecular complex into its constituent components.
Identifier: GO:0032984
Synonyms: protein complex disassembly
Parent terms: is a cellular component disassembly; is a protein-containing complex organization
Child terms with annotated genes: protein-DNA-RNA complex disassembly (1); translational termination (8); protein-DNA complex disassembly (10); protein-RNA complex disassembly (7); SNARE complex disassembly (3); protein import into peroxisome matrix, substrate release (1); protein depolymerization (24); vesicle uncoating (7); autophagosome maturation (28); exon-exon junction complex disassembly (2); beta-catenin destruction complex disassembly (1); ESCRT complex disassembly (1); TORC2 complex disassembly (1)
